Structure: pancreas primordium
Species: Danio rerio
Database: Alliance of Genome Resources curated wild-type expression
Description: Embryonic structure that develops into the pancreatic bud.
Identifier: ZFA:0000254
Synonyms: pancreatic anlage
Parent terms: is a embryonic structure; part of pancreatic system
Aspect: zebrafish anatomy

Genes expressed here (87):
- abcc4 (ATP binding cassette subfamily C member 4 (PEL blood group)): (Segmentation:20-25 somites, RNA in situ); (Pharyngula:Prim-5, RNA in situ); 1 more
- ak5l (adenylate kinase 5, like): (Segmentation:20-25 somites, RNA in situ); (Pharyngula:Prim-5, RNA in situ); 1 more
- arfip2b (ARF interacting protein 2b): (Segmentation:26+ somites, RNA in situ); (Segmentation:20-25 somites, RNA in situ); 1 more
- arxa (aristaless related homeobox a): (Pharyngula:Prim-5, RNA in situ) PMID:23244389; (Pharyngula:Prim-5, RNA in situ) PMID:23835295; 5 more
- ascl1b (achaete-scute family bHLH transcription factor 1b): (Segmentation:10-13 somites, RNA in situ) PMID:26329351; (Segmentation:10-13 somites, RNA in situ) PMID:23835295; 2 more
- atp1a3a (ATPase Na+/K+ transporting subunit alpha 3a): (Segmentation:26+ somites, RNA in situ); (Pharyngula:Prim-5, RNA in situ); 1 more
- bckdk (branched chain keto acid dehydrogenase kinase): (Pharyngula:Prim-5, RNA in situ); (Segmentation:20-25 somites, RNA in situ); 1 more
- cacna1c (calcium voltage-gated channel subunit alpha1 C): (Segmentation:26+ somites, RNA in situ) PMID:11702785; (Segmentation:20-25 somites, RNA in situ) PMID:11702785
- cadm2a (cell adhesion molecule 2a): (Segmentation:26+ somites, RNA in situ); (Segmentation:20-25 somites, RNA in situ); 1 more
- calm2a (calmodulin 2a (phosphorylase kinase, delta)): (Segmentation:20-25 somites, RNA in situ); (Pharyngula:Prim-5, RNA in situ); 1 more
- ccn2a (cellular communication network factor 2a): (Segmentation:20-25 somites, RNA in situ); (Segmentation:26+ somites, RNA in situ); 1 more
- cd164 (CD164 molecule, sialomucin): (Segmentation:26+ somites, RNA in situ); (Segmentation:20-25 somites, RNA in situ); 1 more
- cyribb (CYFIP related Rac1 interactor Bb): (Segmentation:20-25 somites, RNA in situ); (Pharyngula:Prim-5, RNA in situ); 1 more
- dachb (dachshund b): (Segmentation:14-19 somites, RNA in situ) PMID:20869363
- fhl1b (four and a half LIM domains 1b): (Segmentation:26+ somites, RNA in situ); (Pharyngula:Prim-5, RNA in situ); 1 more
- fosab (Fos proto-oncogene, AP-1 transcription factor subunit b): (Pharyngula:Prim-5, RNA in situ) PMID:36077499
- fosl1a (FOS like 1, AP-1 transcription factor subunit a): (Pharyngula:Prim-5, RNA in situ) PMID:36077499
- foxa3 (forkhead box A3): (Pharyngula:Prim-5, RNA in situ) PMID:16246260; (Pharyngula:Prim-5, RNA in situ) PMID:17374715; 1 more
- fscn1a (fascin actin-bundling protein 1a): (Segmentation:20-25 somites, RNA in situ); (Segmentation:26+ somites, RNA in situ); 1 more
- gadd45ab (growth arrest and DNA damage inducible alpha b): (Segmentation:26+ somites, RNA in situ); (Pharyngula:Prim-5, RNA in situ); 1 more
- gapdhs (glyceraldehyde-3-phosphate dehydrogenase, spermatogenic): (Segmentation:26+ somites, RNA in situ); (Pharyngula:Prim-5, RNA in situ); 1 more
- gcga (glucagon a): (Pharyngula:Prim-5, RNA in situ) PMID:10495291; (Pharyngula:Prim-5, RNA in situ); 3 more
- hhex (hematopoietically expressed homeobox): (Pharyngula:Prim-5, RNA in situ) PMID:19011686; (Pharyngula:Prim-5, RNA in situ) PMID:28778986; 1 more
- hnf1ba (HNF1 homeobox Ba): (Segmentation:10-13 somites, RNA in situ) PMID:17217944; (Pharyngula:Prim-5, RNA in situ) PMID:17217944; 1 more
- hoxa4a (homeobox A4a): (Segmentation:26+ somites, RNA in situ); (Pharyngula:Prim-5, RNA in situ); 1 more
- hoxb8a (homeobox B8a): (Segmentation:26+ somites, RNA in situ); (Segmentation:20-25 somites, RNA in situ); 1 more
- hsd11b2 (hydroxysteroid 11-beta dehydrogenase 2): (Segmentation:26+ somites, RNA in situ); (Pharyngula:Prim-5, RNA in situ); 1 more
- hspd1 (heat shock protein family D (Hsp60) member 1): (Pharyngula:Prim-5, RNA in situ); (Segmentation:20-25 somites, RNA in situ); 1 more
- im:7142877 (im:7142877): (Segmentation:26+ somites, RNA in situ); (Pharyngula:Prim-5, RNA in situ); 1 more
- im:7152659 (im:7152659): (Segmentation:26+ somites, RNA in situ); (Pharyngula:Prim-5, RNA in situ); 1 more
- inka1a (inka box actin regulator 1a): (Pharyngula:Prim-5, RNA in situ); (Segmentation:26+ somites, RNA in situ); 1 more
- ins (preproinsulin): (Pharyngula:Prim-25, RNA in situ) PMID:17450605; (Segmentation:10-13 somites, RNA in situ) PMID:11377827; 39 more
- insb (preproinsulin b): (Pharyngula:Prim-5, RNA in situ) PMID:16849636
- insm1a (INSM transcriptional repressor 1a): (Segmentation:14-19 somites, RNA in situ) PMID:16487754; (Pharyngula:Prim-5, RNA in situ) PMID:16487754; 1 more
- insm1b (INSM transcriptional repressor 1b): (Pharyngula:Prim-5, RNA in situ) PMID:16487754; (Segmentation:14-19 somites, RNA in situ) PMID:16487754
- irx3a (iroquois homeobox 3a): (Segmentation:20-25 somites, RNA in situ) PMID:20080751
- isl1a (ISL LIM homeobox 1a): (Segmentation:10-13 somites, RNA in situ) PMID:11161572; (Segmentation:26+ somites, RNA in situ); 5 more
- kcnip3b (potassium voltage-gated channel interacting protein 3b): (Segmentation:26+ somites, RNA in situ) PMID:17450605; (Segmentation:26+ somites, RNA in situ); 6 more
- kif15 (kinesin family member 15): (Segmentation:14-19 somites, RNA in situ); (Segmentation:20-25 somites, RNA in situ); 2 more
- lmo1 (LIM domain only 1): (Segmentation:20-25 somites, RNA in situ) PMID:28327131
- lnx2a (ligand of numb-protein X 2a): (Pharyngula:Prim-5, RNA in situ) PMID:26392552; (Segmentation:20-25 somites, RNA in situ) PMID:26392552; 1 more
- lratd1 (LRAT domain containing 1): (Pharyngula:Prim-5, RNA in situ); (Segmentation:26+ somites, RNA in situ); 1 more
- lrfn5a (leucine rich repeat and fibronectin type III domain containing 5a): (Segmentation:20-25 somites, RNA in situ); (Pharyngula:Prim-5, RNA in situ); 1 more
- lysmd2 (LysM, putative peptidoglycan-binding, domain containing 2): (Segmentation:20-25 somites, RNA in situ); (Segmentation:26+ somites, RNA in situ); 1 more
- mid1ip1b (MID1 interacting protein 1b): (Pharyngula:Prim-5, RNA in situ); (Segmentation:20-25 somites, RNA in situ); 2 more
- mnx1 (motor neuron and pancreas homeobox 1): (Pharyngula:Prim-5, immunohistochemistry) PMID:23835295; (Segmentation:20-25 somites, RNA in situ) PMID:15063174; 4 more
- mpp1 (MAGUK p55 scaffold protein 1): (Segmentation:20-25 somites, RNA in situ); (Pharyngula:Prim-5, RNA in situ); 1 more
- neurod1 (neuronal differentiation 1): (Segmentation:10-13 somites, RNA in situ) PMID:20122912; (Segmentation:14-19 somites, immunohistochemistry) PMID:23835295; 10 more
- nfasca (neurofascin homolog (chicken) a): (Pharyngula:Prim-5, RNA in situ); (Segmentation:20-25 somites, RNA in situ); 1 more
- nkx2.2a (NK2 homeobox 2a): (Segmentation:26+ somites, RNA in situ); (Segmentation:10-13 somites, RNA in situ) PMID:11161572; 6 more
- nkx6-1 (NK6 homeobox 1): (Segmentation:14-19 somites, RNA in situ) PMID:20122912; (Segmentation:14-19 somites, RNA in situ) PMID:26329351; 2 more
- nkx6-2 (NK6 homeobox 2): (Segmentation:14-19 somites, RNA in situ) PMID:20122912; (Segmentation:10-13 somites, RNA in situ) PMID:20122912
- ntf3 (neurotrophin 3): (Segmentation:26+ somites, RNA in situ) PMID:29322524
- nucb2b (nucleobindin 2b): (Segmentation:26+ somites, RNA in situ); (Pharyngula:Prim-5, RNA in situ); 1 more
- olfm2a (olfactomedin 2a): (Segmentation:26+ somites, RNA in situ); (Segmentation:20-25 somites, RNA in situ); 1 more
- pax4 (paired box 4): (Segmentation:26+ somites, RNA in situ) PMID:23244389; (Segmentation:20-25 somites, RNA in situ) PMID:23244389; 2 more
- pax6b (paired box 6b): (Pharyngula:Prim-5, RNA in situ); (Pharyngula:Prim-5, RNA in situ) PMID:23835295; 6 more
- pdx1 (pancreatic and duodenal homeobox 1): (Segmentation:10-13 somites, immunohistochemistry) PMID:23835295; (Segmentation:20-25 somites, RNA in situ) PMID:24530296; 24 more
- pgrmc1 (progesterone receptor membrane component 1): (Segmentation:26+ somites, RNA in situ); (Pharyngula:Prim-5, RNA in situ); 1 more
- pigh (phosphatidylinositol glycan anchor biosynthesis, class H): (Segmentation:26+ somites, RNA in situ); (Segmentation:20-25 somites, RNA in situ); 1 more
- pik3ip1 (phosphoinositide-3-kinase interacting protein 1): (Segmentation:20-25 somites, RNA in situ); (Segmentation:26+ somites, RNA in situ); 1 more
- plpp7a (phospholipid phosphatase 7a (inactive)): (Segmentation:20-25 somites, RNA in situ); (Segmentation:14-19 somites, RNA in situ); 2 more
- ppdpfb (pancreatic progenitor cell differentiation and proliferation factor b): (Segmentation:26+ somites, RNA in situ); (Segmentation:20-25 somites, RNA in situ); 1 more
- prox1a (prospero homeobox 1a): (Segmentation:26+ somites, RNA in situ) PMID:21471154; (Segmentation:26+ somites, RNA in situ); 2 more
- renbp (renin binding protein): (Segmentation:20-25 somites, RNA in situ); (Pharyngula:Prim-5, RNA in situ); 1 more
- rfx6 (regulatory factor X, 6): (Pharyngula:Prim-5, RNA in situ) PMID:20040487; (Segmentation:14-19 somites, RNA in situ) PMID:20040487
- rgs4 (regulator of G protein signaling 4): (Pharyngula:Prim-5, RNA in situ) PMID:17450605
- rims2a (regulating synaptic membrane exocytosis 2a): (Pharyngula:Prim-5, RNA in situ); (Segmentation:26+ somites, RNA in situ); 1 more
- rprmb (reprimo, TP53 dependent G2 arrest mediator candidate b): (Segmentation:20-25 somites, RNA in situ); (Segmentation:26+ somites, RNA in situ); 2 more
- rrad (Ras-related associated with diabetes): (Pharyngula:Prim-5, RNA in situ); (Segmentation:20-25 somites, RNA in situ); 1 more
- rwdd3 (RWD domain containing 3): (Segmentation:26+ somites, RNA in situ); (Segmentation:20-25 somites, RNA in situ); 1 more
- scg3 (secretogranin III): (Pharyngula:Prim-5, RNA in situ); (Segmentation:20-25 somites, RNA in situ); 1 more
- scg5 (secretogranin V): (Segmentation:26+ somites, RNA in situ); (Pharyngula:Prim-5, RNA in situ); 1 more
- si:ch211-251f6.7 (si:ch211-251f6.7): (Segmentation:20-25 somites, RNA in situ); (Pharyngula:Prim-5, RNA in situ); 1 more
- slc1a4 (solute carrier family 1 member 4): (Segmentation:26+ somites, RNA in situ); (Pharyngula:Prim-5, RNA in situ); 1 more
- slc3a2a (solute carrier family 3 member 2a): (Segmentation:20-25 somites, RNA in situ); (Pharyngula:Prim-5, RNA in situ); 1 more
- slc51a (solute carrier family 51 member A): (Segmentation:20-25 somites, RNA in situ); (Pharyngula:Prim-5, RNA in situ); 1 more
- smox (spermine oxidase): (Pharyngula:Prim-5, RNA in situ); (Segmentation:26+ somites, RNA in situ); 1 more
- sox4a (SRY-box transcription factor 4a): (Pharyngula:Prim-5, RNA in situ) PMID:16055112
- sox4b (SRY-box transcription factor 4b): (Segmentation:10-13 somites, RNA in situ) PMID:23835295; (Segmentation:14-19 somites, immunohistochemistry) PMID:23835295; 9 more
- sox9b (SRY-box transcription factor 9b): (Pharyngula:Prim-5, RNA in situ) PMID:22537488
- spon1b (spondin 1b): (Segmentation:20-25 somites, RNA in situ); (Segmentation:26+ somites, RNA in situ); 1 more
- sst1.1 (somatostatin 1, tandem duplicate 1): (Segmentation:20-25 somites, RNA in situ); (Segmentation:26+ somites, RNA in situ); 1 more
- sst2 (somatostatin 2): (Pharyngula:Prim-5, immunohistochemistry) PMID:23835295; (Pharyngula:Prim-5, RNA in situ) PMID:10495291; 4 more
- surf4l (surfeit 4, like): (Segmentation:20-25 somites, RNA in situ); (Pharyngula:Prim-5, RNA in situ); 1 more
- tfeb (transcription factor EB): (Pharyngula:Prim-5, RNA in situ) PMID:21932325
- vamp2 (vesicle-associated membrane protein 2): (Segmentation:26+ somites, RNA in situ); (Segmentation:20-25 somites, RNA in situ); 1 more
